Organism: Homo sapiens
Source: Enrichr library PFOCR Pathways 2023
Set type: genes read from a pathway figure of a published paper
Resource: https://pfocr.wikipathways.org/

Genes (9):
BCR BLNK BTK CD19 CD22 GRB2 LYN PTEN SYK

Gene list: PMC2801257 F1
Study: PMC2801257
